regulation of cell growth
Xenopus laevis, Gene Ontology annotations

Any process that modulates the frequency, rate, extent or direction of cell growth.

Identifier: GO:0001558
Parent terms: is a regulation of growth; is a regulation of cellular component organization
Regulates: regulates cell growth
Child terms with annotated genes: positive regulation of cell growth (4); negative regulation of cell growth (4); regulation of extent of cell growth (6); regulation of dendrite extension (1)
Aspect: biological process
Evidence codes: IEA electronic annotation; ISS sequence or structural similarity; TAS traceable author statement

Genes annotated directly (2):
- ephx2.L (epoxide hydrolase 2, cytoplasmic L homeolog): acts upstream of or within, TAS PMID:24681163
- stk11.L (serine/threonine kinase 11 L homeolog): acts upstream of or within, IEA; ISS

Genes annotated directly: acts upstream of or within, IEA (7):
bmpr2.S, kazald1.S, mig30.L, mig30.S, stk11.S, kazald1.L, igfbpl1.L

Genes annotated directly: acts upstream of or within, ISS (4):
bap1.L, lamtor1.S, lamtor2.L, lamtor2.S

Further genes annotated to more specific terms (10):
- plaa.S (phospholipase A2-activating protein S homeolog)
- plxna4.S (plexin A4 S homeolog)
- sh3bp4.L (SH3-domain binding protein 4 L homeolog)
- plxna4.L (plexin A4 L homeolog)
- plxna3.L (plexin A3 L homeolog)
- sh3bp4.S (SH3-domain binding protein 4 S homeolog)
- slc44a4.L (solute carrier family 44 member 4 L homeolog)
- fgf13.L (fibroblast growth factor 13 L homeolog)
- cdh2.L (cadherin 2 L homeolog)
- jup.S (junction plakoglobin S homeolog)
